mitochondrial ATP-gated potassium channel activity
Rattus norvegicus, Gene Ontology annotations

Enables the ATP-dependent diffusion of a potassium ion across the mitochondrial inner membrane.

Identifier: GO:0062156
Synonyms: mitochondrial potassium channel activity; mitoK-ATP activity
Parent terms: is a potassium channel activity; is a ATP-gated ion channel activity; is a ligand-gated monoatomic cation channel activity
Aspect: molecular function
Evidence codes: ISO sequence orthology; ISS sequence or structural similarity

Genes annotated directly (1):
- Ccdc51 (coiled-coil domain containing 51): enables, ISS; ISO
